Organism: Mus musculus
Source: Gene Ontology annotations
Aspect: biological process
Evidence codes: IEA electronic annotation; ISO sequence orthology

Genes annotated directly (1):
- Nlgn2 (neuroligin 2): involved in, ISO; IEA

GO term: positive regulation of t-SNARE clustering
Any process that activates or increases the frequency, rate or extent of t-SNARE clustering.
Identifier: GO:1904034
Synonyms: up regulation of t-SNARE clustering; up-regulation of t-SNARE clustering; upregulation of t-SNARE clustering
Parent terms: is a regulation of t-SNARE clustering; is a positive regulation of protein localization to membrane
Regulates: positively regulates t-SNARE clustering
